Organism: Mus musculus (genes given as human orthologs)
Source: Harmonizome dataset ENCODE Histone Modification Site Profiles
Set type: histone modification site profile
Association: gene-histone modification site profile associations by modification of histone near gene in cell line
Measurement: histone DNA-binding by ChIP-seq

Genes (1677):
WNT9A, BMPER, MSX1, CD70, SBF2, FZD8, CAPNS2, EMX2OS, LOC101928761, DACH1, KCNJ6, TRIM42, GREM1, NTNG1, ZRSR2P1, LRRC4C, LIN7A, FGF13, CACNA2D1, DPP10, IGFBP3, PDE8A, CAPN2, C2CD4D, PGBD5,
ZNF579, MICAL2, DOCK8, FBXO22, ENAH, NEGR1, GSX1, ENPEP, GATA6, KRTAP9-1, FOXI1, SHC3, GIPC3, MTCL2, LRRTM3, GUCY1B1, PLBD1, RASAL2, KANK4, AGO4, GPR176, ENTREP2, RADIL, AJUBA, SHANK3,
NBL1, RASGRP3, MARK1, TRAM1L1, PTPDC1, NYAP2, SOX1, HSFY2, KCNMA1, CDK14, LMO3, CABLES1, DBX2, DCAF12L2, ETV1, CHSY3, KIF3A, H2AC20, ACSS3, TUG1, TRIM47, LCE1D, CCDC122, GPC1, KCTD12,
SLC7A10, PNLIPRP2, KIF26B, GPR150, BTBD3, MCUB, KLF15, PDGFB, CELSR2, MNDA, RBM47, MAFA, PLPPR5, RSPO1, MAGI2, EPOP, IGSF5, GJB2, CKB, GRAMD4, TMTC1, RGMB, GJD2, KRT80, TLE1,
SNX24, INSIG1, CDX2, FOXI2, FAM20A, MAN1A1, HOXA4, PFN4, FNDC10, ZNF503, PXDC1, KRTAP3-3, SENP6, TBXAS1, ZNF280D, BGLAP, CABP7, ALCAM, IRAK3, KRTAP21-1, AKAIN1, SHISA6, CCN1, ADCY8, SLC6A3,
SOD3, SLC6A5, BMP8A, PCDHB15, ACOT6, TLNRD1, NAA11, DGKI, CRCT1, AIRN, PCNX1, SLC14A2, GFI1, LORICRIN, ANKRD34A, MED12L, RASSF5, DOC2B, SHISA2, TASOR, TFAP2D, IFI44L, DCC, NOTUM, FGD4,
CDH22, RPS4Y2, KPLCE, CHRNA7, BRSK2, GP1BB, KRT78, FAM181B, TMCO5B, MIER2, LMX1A, GXYLT2, RTP2, SNX18, TRIM44, GPR153, LIN28A, GRIN1, HLA-A, PRF1, CRIP2, MIR203A, AADACL4, PAK5, EPCAM,
MAGI1, PZP, RGL1, AMOTL2, PRPSAP1, SGO2, MB21D2, NHSL3, CDH2, GNAQ, IGFBP1, GRIN2A, GSTP1, LSAMP, PDE4B, TRAF3, AP5Z1, PCDHGB5, ADARB1, PCDHGB4, TAFA1, INHA, NKX2-5, AMN, IGSF11,
PAPPA2, FOXRED2, TRIM9, HMX2, ELAVL2, HEATR5A, KLKB1, ADAMTS7, C11orf16, FXYD5, ASXL3, SLC38A4, CDH7, GABRA2, AUTS2, WT1, CACHD1, TENM2, LYPD2, RTN4RL1, TMEM47, HS3ST3B1, LOX, TMEM98, C8B,
PCDHA12, MAN1C1, ZNF445, ZBTB10, KCNT2, UTF1, TGFBR3, WDR5B, TNXB, HS3ST3A1, ATF4, EGR3, FAM78A, PSMD14, FNDC3B, SERTAD4, CAPN13, PTPRK, HLA-DQB1, CTSH, ASTN2, LINGO2, RAPH1, SIM2, SULT2A1,
CARD10, SPMIP4, SIX1, SERPINA3, CFAP58, NPFFR2, HES5, RBPMS2, TMEM100, CELF4, KBTBD7, FAM3C, TFAP2A, PINK1, PLEKHG3, TWIST1, CYYR1, CLDN3, POU3F3, BMP6, FRRS1L, PCDHGA12, HSPA2, ABTB2, KRTAP4-2,
MMP17, CHST4, TRIML2, TTLL2, CHRM2, FOXL2, ZNF518A, PARD3B, CPNE5, NSG1, SGPL1, C2orf72, ZCWPW1, EPHA3, PLCL1, ZNF827, HOOK1, DCLK2, MYH8, HMX1, GPD1L, TTL, NSUN7, PELI2, KCTD8,
OLFM4, MLXIPL, SLC16A14, NPTX1, SRGAP3, UCN, VWA5B2, KRTAP4-7, MAPT, TBR1, GCNT4, SERTM1, PLD5, UNC13C, FOSL2, TTLL9, RGS9, CLIC5, PNPLA3, PTGDR2, KRT34, GKAP1, KHDRBS2, PCDHA8, IGF2-AS,
ADGRL3, SV2B, SPSB4, DTX4, SHB, MEIS2, HTR1B, C6orf118, CCNA1, LOC285423, GAD1, MAGI3, MACROD2, LDOC1, SNAP25, RIMS2, HAPLN2, NCAM1, C1QL2, ANKFN1, FERMT2, CFAP107, KRTAP13-2, BEND4, YAP1,
PALM2AKAP2, TFAP2C, CDC14B, LYPD6B, PNLIPRP1, PCDHA2, STAG3, MAP4K4, PCDHA9, PRR15, WIPF1, KDM8, PLAGL1, SMC1B, MEOX2, SLC34A2, STK32B, JPH3, NMUR2, ANTXRL, CNKSR2, KRT16, SLC39A11, DMRT2, KRT79,
SEZ6, IGFBP7, FBXO27, BARX2, MIIP, CREB5, DRGX, SORBS2, ADAMTS19, IL1RAP, CNN3, NRARP, CAMK2N1, ARAP2, SLC6A15, KCNA4, ZSWIM6, GK2, LOC100505478, TSPAN13, CXXC4, ZNF711, INSM2, CDV3, GAS2L3,
ADRA1A, WNK2, TFAP2E, DTNB, SLC25A2, BICDL1, STAC2, LGI2, GUCY1A1, SLC4A8, KIF3C, KCNH8, MAP2, PDE4DIP, CLDN7, BRINP1, NNAT, GABRG1, CDH8, BMPR1A, SLC35F1, BNC1, FOXQ1, ISL2, LCE1C,
PTPN20, MASP1, ITGBL1, TAFA2, NR2E1, HDGFL1, SMAGP, PRKAA2, FGF12, LHX1, SMAD9, BMP2, HTR5BP, RASSF10, TSC22D1, OTUD7A, SLC35F4, GJC1, DLGAP3, TMPRSS12, HTR6, SCN2A, IFI16, PCDHB9, ITPRIPL2,
MEPE, LGR5, SPARCL1, KRTAP1-5, L3MBTL3, ADRB1, PIM3, KCNMB1, MRPL36, RMST, PNMA2, VILL, WDR72, RNF217, NRG1, LACC1, SIX2, FST, C11orf96, RGS2, AK4, IGDCC3, CDKN2A, RALGPS2, FYB2,
TBX2, NEUROG2, PCDHA3, DNMT3A, ZNF385B, CLDN1, TASP1, GYG1, DENND5B, CDX1, AIG1, TFAP2B, DLGAP4, GPC5, ARPP21, TRIL, KRT6A, LRRK2, GALNT3, EID1, OASL, PTPRN2, LTBR, ATP1B1, CRHR1,
CADM2, SLC27A6, CHD7, GPR12, LPGAT1, FOXC1, CD40, PTPRD, UNC79, AADACL3, CYP21A2, SPATS2, ARHGEF17, MYOM2, HLA-G, HSD3B1, CPNE4, NMNAT2, PNMA8B, GSG1L, PGCKA1, ELF2, MEIOC, SH2B2, HOXA7,
NECAP2, GRM5, OR10J3, CADM3, CIMAP1B, MAML3, ZNF143, WTIP, KCNQ5, HOXD13, ARHGEF7, PTPRS, HIVEP2, NR2F1, LRCH1, PABPC4L, ST6GAL2, MCTS2, GRAMD1B, MYO1B, MDFI, KCNC4, EEIG2, F2RL1, FCN1,
KRT4, TMEM247, EFCC1, ZIC2, SPOUT1, DNAH9, C1QTNF4, SPATA13, SPATS2L, DPYD, F3, TMEM270, CLDN18, MDGA2, GCGR, AMER2, NPY2R, PPP2R2B, GGN, PAH, DSP, BASP1, ASPNAT, MARCKS, PDZRN4,
FOXG1, CDC42BPB, CEBPA, ZIC5, REG4, PCBP2, ONECUT3, PEG3, ATF3, CLEC14A, TRIM52, PAPPA, LHX2, MIR1251, RASSF3, LRRC8D, ADRB3, GBP4, CCSER1, TSPAN8, ADRA2A, NR2F2, KCNJ5, PROSER2, PKD2,
PARP16, PPP1R3B, GALNT13, SYT1, NRIP3, PPP2R3A, RNF186, HYKK, FAM135B, PTCHD4, WRAP73, DKK2, KCNK12, TMEM163, CABCOCO1, CDKN1C, NRTN, GPR135, VAMP3, PCBD1, CGNL1, LRRC18, MIR1199, COL11A1, SPRR4,
ZNF180, AFG2B, TBX15, BCCIP, IL18BP, GPC6, IER5L, FOXF2, IGDCC4, MSRB3, GRID2, ALKAL2, HSD3B2, ANO5, KIF13A, GRIP1, TSPAN5, MAP2K6, KRTAP22-2, SPAG17, UST, ADAMTS16, GFRA2, UBE2E2, SLC51A,
GPR137C, UBE2U, MORC2, TRPC4, HRH2, CDC50B, LCE1B, ADAMTS14, ANKRD34B, SLCO6A1, SYT7, DDX24, NEXMIF, SMAD1, ANK1, KRTAP26-1, CD93, DLGAP2, NAPB, MLLT1, FMNL1, MACC1, CYP26A1, UROS, PREX1,
COBLL1, RBM46, BCL11B, MARCHF11, AJM1, TACR3, MAP6, KRTAP4-8, PM20D2, AHR, NALF1, PRAMEF6, FMN2, TXNDC16, CGAS, SOHLH2, WFIKKN2, PRKD1, MDGA1, PCDHB4, SYNDIG1, CD300C, OVOL1, RUNX2, CDCA7L,
PCDHAC2, TMEM181, LATS2, OLFM3, GALR3, EVX2, CIART, XKR4, BEAN1, PMP22, OVOS2P, BDNF, CDR2L, CACNA1B, MDFIC, OTUD1, KITLG, CYP3A5, CRYBB2, PLXND1, B4GALT5, OR12D3, SOWAHB, KLHL22, TPBGL,
MAB21L1, PLA2G2D, TMEM132B, ALK, GREM2, HSF4, FLI1, CBLN2, MUSK, TCF7L1, GML, HOXD9, PRR18, CELSR3, AMH, HEBP1, GP2, SMARCA2, CDH11, HSF5, HOXD1, SKOR1, CACNG2, GABRG3, NPAS2,
CKAP4, ITPRIP, GDF2, ATP10A, ERMN, GNG4, TMED9, SERPINA1, KRT5, DOCK9, SERPINB5, PLPPR1, PCDHAC1, CYP39A1, DAP, BCKDHB, RXFP2, REG3A, GALNT5, CADPS2, CACNA1H, ETS1, ATF7IP, TRABD2B, COCH,
TRANK1, TMEFF2, KRT23, PHACTR1, TRIM67, SCNN1A, BARX1, ADGRF4, JDP2, ZMAT4, C8A, HRK, PPP1R14C, EIF4E3, H1-10, DNER, KSR2, ELMO1, BEND7, GABRB3, LRRC10B, GPR39, ATE1, MTUS2, MTRF1,
SORCS1, TRIM71, ADAMTS18, MPDZ, SLC12A2, MAGEL2, GANAB, ADGRL4, SPP1, DOCK3, RNF207, ZIC1, MIR876, NAA38, PDCD7, BNC2, ZNF648, NPTXR, OLIG2, FOXD4, SYT10, LRFN5, GPC2, HENMT1, CEP112,
LRRIQ1, SOX2, MAPK8IP2, CACNG4, CLSTN2, KRTAP9-3, PCDH19, KRTAP4-6, OSBPL6, SOWAHA, EMB, OBSL1, CDH20, KCNH7, MAP7, KRTAP4-9, FIGN, HAPLN4, KLRB1, GFRA1, GAB1, PPP2R2C, OVOL2, NT5C2, SCN9A,
CAMK2B, KRTAP3-1, GRM6, ANKRD9, BEND6, KRTAP4-3, ECEL1, SLC22A15, SYDE2, TANC2, RIPK4, ZIC3, TYMP, USP43, TNFSF11, DKK3, SCN3B, GLP2R, TNRC18, ZAR1, SELENON, JAKMIP1, CSHL1, BMP3, HOXA5,
ZNF616, AGAP2, GALNT6, ZNF354B, FAM174B, BCOR, GRIK4, SLC5A5, CTNND2, SYNM, EFNA5, CPEB1, CLSTN1, ADCY5, IGF2R, TGFB2, PCDHA4, TESMIN, EGR4, SLC5A7, NPHP3, GRB10, GALR2, NLRP6, KRT6B,
FAM234B, NCS1, NUDT10, EEF2, CLIC6, RSAD2, COLGALT2, KLK10, GPR4, HIC1, FGF4, ISM1, CBR3, GK, RGS7, FJX1, RRN3, SNURF, FAT1, FEV, SCHIP1, RABIF, DMRTA1, KLHL1, RPS6KA5,
VGLL3, TENT5A, FAM184A, NDUFA13, GRM4, TCF7L2, MACIR, RAB15, RHOBTB1, ITM2C, KRTAP2-4, TBX18, C2CD4C, CYTIP, KCNG1, MAPK10, PPFIA2, BCL2, KHDRBS3, SUMO3, WNT5A, RABEP2, FERD3L, KBTBD13, GP5,
VAV3, PARVA, UGT8, PRKCA, PGK1, FAM20C, ASCL5, LARGE1, TRPS1, MIF, KCNC1, ZNRF4, L1TD1, SPOCK3, MAL2, CDK5R2, PRKAR2A, MAP9, KRTAP1-4, DGKH, PCDH10, TMEM178A, CD96, ADRA2C, CRPPA,
TMEM121B, SNAP91, LYPD6, RORA, DPP6, ZIK1, KCNIP1, HSPA1L, KRTAP3-2, EMX2, FZD6, ELFN1, SHISA8, KRT76, ARHGAP29, KLF2, SLC8B1, GUCA1B, EN2, RGS7BP, CCER1, SLC25A27, ANKRD33B, TSLIG3C, NFATC1,
ZNF202, GLRA1, ZNF804A, KCNJ3, RIN3, MIR296, JAKMIP3, PCDH9, GABRA5, SHE, RGS5, PSMB5, SKOR2, CFAP43, HPCAL1, MANEAL, RPP25, FGF8, TOX3, SLC4A4, TRNP1, TDRD5, TBC1D2, GLI3, DSEL,
OFCC1, MMD, NEURL1, COMP, ACOT1, GAP43, SPON1, ERC2, HSPA12A, TIMP3, IQSEC3, OR56B1, CCDC125, SNX7, ANKEF1, MAP3K5, FNBP1L, CYP4V2, SYCN, PARD3, ZCCHC14, ASCL2, CALN1, HSPA1A, MAGEB4,
GRM7, ATP8B1, DCAF12L1, ADAMTS1, DAPK1, DBX1, FGF14, TMEM158, TRIM32, PRKCZ, BOLL, GRB14, CMTM7, MAST4, PHLDB2, SOX30, CYP2R1, DISP3, APOB, EIF2B5, HPGD, VSIG8, SPRR2B, CRYBG1, MIR184,
GBP6, CMTM1, IGF1R, KCND3, SLC18A3, HS3ST1, TCFL5, H2BC21, OLFML1, GABRB2, PRLHR, ROBO1, KRTAP19-5, PPM1L, GJD3, PCDHA10, IGF1, L3MBTL4, CNMD, SLC16A11, DGKB, CADPS, TMEM108, JUN, VSTM2L,
CECR2, WWTR1, BTNL2, PDE5A, NPAS3, SYNE2, RBMXL2, ZNF354A, KRTAP4-1, GNAS, CPNE8, C9orf152, ALX3, KCNK9, TM4SF4, PCDHB1, MYF5, SLC22A13, FSCN1, APOE, PCDHA1, GRID1, SGIP1, TSNAX, EPHA5,
RNF157, FOXO1, WNT4, CACNA1S, RASD2, POU3F2, SP9, TRIM62, CEBPD, MYF6, SLCO4C1, ARHGEF26, TBC1D2B, FLT1, LYZL4, MLIP, HCN4, ENPP1, FBN2, CMTM4, SUSD3, NECTIN3, BARHL1, CCL8, FGF18,
PRSS12, BHLHE22, FLNC, PRR30, KCND2, TYRP1, TTC21B, LRRC4, TBX21, SPATA7, LOC646862, TFF2, ADGRD1, PCSK6, HCN1, NEFL, TLX2, SGCE, PCDHA7, ABRACL, BEST1, RANBP17, FBXL7, GPAT3, CCDC30,
LTBP2, NELL1, RND3, SHISA3, C4orf36, PCDHB3, GOLIM4, SOX3, MARVELD1, JAKMIP2, TENM3, CLEC12A, RGMA, RRAS2, C3orf80, NPR1, CDK4, PITPNM3, MME, CLCN4, KIF2B, PCDHA5, FAM110C, HTR7, KBTBD6,
FOXD2, RASEF, SNHG14, HMX3, AR, TSSK6, POGK, CNTLN, IRF2BPL, PAQR9, KRTAP1-3, C2CD4A, PPP1R36, KLHL3, PPP2R5A, MIR298, CASK, JPH1, STAB2, HSPA1B, IHH, SLC22A3, EPS8, PATJ, CUX1,
SMARCA5, KLC3, PCDHGB7, FZD9, TRIM54, TMEM200B, VLDLR, USP29, KCNA3, HYDIN, NDST3, UGGT2, HOXD8, CASKIN1, PHYHIPL, OR10S1, IGF2BP2, MYO10, MGAT5B, NOG, MSANTD3, TRIB2, KBTBD12, SOX7, CHODL,
PDE9A, MAN2A1, PFN3, KRT7, GLT1D1, TLE3, MEPCE, KRT77, KRTAP19-1, TEKTL1, AKIP1, ANKRD50, LRATD2, C2CD4B, KRTAP9-9, SLC1A6, PAX9, SRRT, RPL22, PLCB4, SLC9A2, ACTG1, SLC38A11, RIBC2, CDH23,
TCHHL1, SLC35E4, PLCXD2, FZD2, TACR1, LIMCH1, GNAI1, EPHA7, KRTAP24-1, APLP1, SOCS1, TMEFF1, KCNB1, TMEM185B, RAB23, SGPP1, CARTPT, SMAD6, RIPPLY3, PARP12, RPRM, PLCB1, SOCS3, FZD1, PPARGC1A,
LHCGR, PHLPP1, N4BP3, NAGS, PROP1, PRR23A, ATOSA, KRTAP12-1, PLEK2, P3H2, SLC9A9, NETO1, SSX2IP, PCDHGB6, TUSC1, EBF2, FGFR3, FAT4, LRRTM1, CCDC149, CCDC172, CYRIA, KCNG3, PCDHA11, KRTAP2-1,
TMEM229A, NELL2, JAM2, ZDBF2, PHLDA2, SEMA5B, CNTNAP5, RASIP1, QNG1, RNF220, NTN1, GALR1, PCDH20, TRHDE, CXCR4, DMRT3, RAP1GAP2, PLAAT1, SCYL1, ZFP37, SPATA6, ADAMTS5, TEAD1, PCDHB12, LMO7,
ENPP5, OR12D2, INSM1, PUS7, DTD2, PLA2G7, AGPAT3, NES, MIR137, ADGRA3, LMX1B, CNR1, ZNF618, UHRF2, LURAP1L, NWD2, KCNMB4, UIMC1, MAPK8IP1, TAFA4, MAP1B, SLC35D3, PXYLP1, OR10J5, ACVR1C,
BOK, CHST12, TTC34, SOX4, SMARCAD1, KLF4, ZNF462, LTBP1, TMEM273, UBE2D1, PCDH11X, KPNA1, ISL1, GFOD1, TBATA, YBX2, ADGRB2, CLIP4, LUZP1, EDIL3, APOH, LDAH, SLC41A2, PTGS2, CFAP299,
OPN5, KCNC2, RPL10L, PRR16, SULT1B1, TPBG, KLF14, LRRC7, PCGF2, CNTN4, ALDH1A2, KCNN2, GBX1, ADAMTS17, EYA2, SOX21, CYP2J2, RELN, PLPPR4, SATB2, FOXE1, ADAM12, ZBTB42, LRATD1, TLL1,
KCNQ3, ICA1L, GPR62, PRELID2, NRCAM, SPATA19, PANK1, DLX2, SLC25A19, VGF, LRRN1, NEURL1B, COX5A, FAM228B, VIPR1, RTN1, PDE3B, PCP4, CTNNA2, ILKAP, SOX5, PFN2, CRTAC1, ATOH8, FOXD1,
PLXNB1, BOLA1, PPP4R4, LY9, S100A11, SCMH1, ABCD2, RTRAF, PCDHA6, ANKRD44, KDM3B, TNFAIP2, AGBL4, MFHAS1, TNFSF8, KCNC3, ICA1, MIR26B, CHAT, FOXE3, COL24A1, NSD1, SMYD2, VSX2, SOX13,
DUSP4, UNC93A, MIOS, VEGFC, NEDD4L, LYPLAL1, UBTD2, HS3ST2, AKAP11, ANKRD63, LEMD1, SSTR1, SPHKAP, H2AX, CHRM4, PCSK2, CD48, KRTAP6-2, NRG3, ELAVL3, HECW2, DACT1, PRKD3, UNC13B, SEMA5A,
NEO1, NUDT16, DSCAM, GSTO2, NALF2, EML2, HOXA13, FBLL1, ARHGAP20, NBEA, GC, C16orf95, ACOT4, GPR25, TESC, CRY1, TRIM17, PTPRR, ATOH1, OR10J1, TP73, NKX3-2, PODXL2, HS3ST5, NKX2-4,
OR4C3, CEP170B, ADCY1, EOMES, CSRNP3, GDF15, POU3F1, A1BG, MINAR2, DDX4, PEG10, LFNG, DCLK1, FAM135A, NKAIN2, NEUROD2, ADAMTSL3, KCNJ1, DUSP8, MMP23B, CD300LD, KCNQ2, FRMD3, POU4F1, SIRPA,
PDPN, CACNA1A, C8orf88, GSTO1, NTRK3, TCP10L3, DPYSL3, FREM1, CHGA, TFF1, ITGA3, CD300E, ACOT2, SCGB2B2, KCNA7, SH3RF3, FOXL3-OT1, UNC5A, ERICH3, SP5, PIK3IP1, KRTAP8-1, FBXO46, NALCN, KRT72,
PTPRF, ADAMTS20, ADRA1D, TDRD9, EPB41L2, SERPINE2, MIAT, PRICKLE2, GPRIN1, SOX12, INA, EPB41L4B, SPTBN2, OR8I2, MYRIP, TAF7L, KRTAP4-4, MYH2, ABCA5, FLOT1, LAMP5, ITGB5, OR5V1, ALX1, CLDN23,
CCL2, CLDN17, COL26A1, SCN1A, SORL1, CLDN8, MEGF9, RRS1, ROBO2, FAM174C, RIMKLB, TUBB6, FXYD1, CCDC177, KRTAP6-1, TLR3, IL22, PGR, CUX2, DNAJC6, GDF7, NKTR, TTC14, MAP3K9, ZNF773,
GPRC5D, FEZF1, IRAG2, GSC2, MEX3B, PDGFA, ZBTB22, C1QL4, SNORD37, C1orf87, ONECUT2, OTULINL, UNC5D, IMPACT, WNT5B, IDH3A, CES2, DACT2, C1QL1, ARHGAP28, HDGFL3, LBX1, FGFR1, ARHGAP24, JSRP1,
NCAM2, MGST1, RTP1, JAG2, MYPOP, CHL1, RHOB, PCDH15, PCLO, ZFYVE28, ZNF474, TWIST2, ENOX1, NFKB1, COL6A6, CAVIN4, TAPBP, SLC35G2, ARSJ, KRT17, NUDT11, PCDHGC3, CELSR1, ABCG2, FAM43B,
ZNF704, CHST2

Gene set: H3K9me3_G1E_mm9_3
